(-)-Terbuclomine
Homo sapiens, DSigDB

Evidence: approved drug, PubChem bioassay activity

Targets (1):
- TDP1 (tyrosyl-DNA phosphodiesterase 1): Potency 10.1374 uM; Potency 12.7622 uM
